Pentaerythritol Tetranitrate
Homo sapiens, Harmonizome dataset CTD Gene-Chemical Interactions

A pentaerythritol nitrate in which all four hydroxy groups of pentaerythritol have been converted to the corresponding nitrate ester. It is a vasodilator with properties similar to those of glyceryl trinitrate, but with a more prolonged duration of action, and is used for treatment of angina pectoris. It is also one of the most powerful high explosives known and is a component of the plastic explosive known as Semtex. (Chemical Entities of Biological Interest Ontology, CHEBI_25879)

Link: http://ctdbase.org/detail.go?type=chem&acc=D010417
Set type: chemical
Association: gene-chemical associations by manual literature curation
Measurement: association by literature curation

Genes (4):
- ALDH2 (aldehyde dehydrogenase 2 family member)
- HMOX1 (heme oxygenase 1)
- NOS3 (nitric oxide synthase 3)
- VASP (vasodilator stimulated phosphoprotein)
